ELL2 (elongation factor for RNA polymerase II 2)
Homo sapiens, RegNetwork

Targets (1):
- EAF1 (ELL associated factor 1)
